Organism: Homo sapiens
Source: Harmonizome dataset PFOCR Pathway Figure Associations 2023
Set type: pathway

Genes (26):
ADRB2, ADRB3, AGT, AGTRAP, CCL2, CRH, CYBA, EDNRA, EGFR, GNAS, IGF1, INS, IRS1, LEP, MME, NPPA, NPPB, NPR2, NPR3, NPY, NR4A2, PPARG, PRSS8, PTGS2, REN,
VDR

Gene set: PMC1435944__F6
Graphical Interface for the KnowledgeNet of candidate genes for hypertension (Pathway Figure Optical Character Recognition, )
Study: PMC1435944
Link: https://pfocr.wikipathways.org/figures/PMC1435944__F6.html
